Organism: Mus musculus
Source: Gene Ontology annotations
Aspect: biological process
Evidence codes: IMP mutant phenotype

Genes annotated directly (3):
- Cln8 (CLN8 transmembrane ER and ERGIC protein): acts upstream of or within, IMP PMID:21052544
- Phox2a (paired-like homeobox 2a): acts upstream of or within, IMP (occurs in oculomotor nerve; results in acquisition of features of motor neuron) PMID:16319924; IMP (occurs in trochlear nerve; results in acquisition of features of motor neuron) PMID:16319924
- Tctn1 (tectonic family member 1): acts upstream of or within, IMP (occurs in neural tube floor plate) PMID:16357211

Further genes annotated to more specific terms (5):
- Lhx3 (LIM homeobox protein 3)
- Shh (sonic hedgehog signaling molecule)
- Lhx4 (LIM homeobox protein 4)
- Arhgap36 (Rho GTPase activating protein 36)
- Akt1 (Akt serine/threonine kinase 1)

GO term: somatic motor neuron differentiation
The process in which neuroepithelial cells in the neural tube acquire specialized structural and/or functional features of somatic motor neurons. Somatic motor neurons innervate skeletal muscle targets and are responsible for transmission of motor impulses from the brain to the periphery. Differentiation includes the processes involved in commitment of a cell to a specific fate.
Identifier: GO:0021523
Parent terms: is a spinal cord motor neuron differentiation
Child terms with annotated genes: lateral motor column neuron differentiation (3); medial motor column neuron differentiation (2)
